Lymphohistiocytosis, Hemophagocytic
Homo sapiens, DisGeNET, all sources

UMLS: C0024291
Class: Disease or Syndrome

Score 0.3 or more (4):
XIAP, HAVCR2, RC3H1, RAB27A

Score 0.1 to 0.3 (6):
ELP1, IFNG, IL2, SH2D1A, PRF1, UNC13D

Score below 0.1, mostly text-mined (107):
- STX11 (syntaxin 11)
- STXBP2 (syntaxin binding protein 2)
- LYST (lysosomal trafficking regulator)
- FHL2 (four and a half LIM domains 2)
- TNF (tumor necrosis factor)
- AP3B1 (adaptor related protein complex 3 subunit beta 1)
- APCS (amyloid P component, serum)
- IL2RA (interleukin 2 receptor subunit alpha)
- IL10 (interleukin 10)
- ISG20 (interferon stimulated exonuclease gene 20)
- ALB (albumin)
- FHL3 (four and a half LIM domains 3)
- IL6 (interleukin 6)
- IL18 (interleukin 18)
- ITK (IL2 inducible T cell kinase)
- PTPRC (protein tyrosine phosphatase receptor type C)
- NLRC4 (NLR family CARD domain containing 4)
- CRP (C-reactive protein)
- GZMB (granzyme B)
- CXCL10 (C-X-C motif chemokine ligand 10)
- LAMP1 (lysosome associated membrane protein 1)
- CXCL9 (C-X-C motif chemokine ligand 9)
- NCAM1 (neural cell adhesion molecule 1)
- TRBV20OR9-2 (T cell receptor beta variable 20/OR9-2 (non-functional))
- TFF1 (trefoil factor 1)
- PDLIM7 (PDZ and LIM domain 7)
- CD163 (CD163 molecule)
- GNLY (granulysin)
- SMUG1 (single-strand-selective monofunctional uracil-DNA glycosylase 1)
- ACTB (actin beta)
- ADA (adenosine deaminase)
- ALK (ALK receptor tyrosine kinase)
- ARR3 (arrestin 3)
- BCL3 (BCL3 transcription coactivator)
- BRAF (B-Raf proto-oncogene, serine/threonine kinase)
- CASR (calcium sensing receptor)
- RUNX1 (RUNX family transcription factor 1)
- CD40LG (CD40 ligand)
- CD47 (CD47 molecule)
- CDC42 (cell division cycle 42)
- CD52 (CD52 molecule)
- CSF2 (colony stimulating factor 2)
- CTLA4 (cytotoxic T-lymphocyte associated protein 4)
- CTSB (cathepsin B)
- CXADR (CXADR cell adhesion molecule)
- DNASE1L3 (deoxyribonuclease 1L3)
- FGL1 (fibrinogen like 1)
- FUT1 (fucosyltransferase 1 (H blood group))
- GATA2 (GATA binding protein 2)
- GATA4 (GATA binding protein 4)
- GPT (glutamic--pyruvic transaminase)
- HADHA (hydroxyacyl-CoA dehydrogenase trifunctional multienzyme complex subunit alpha)
- HHEX (hematopoietically expressed homeobox)
- HIF1A (hypoxia inducible factor 1 subunit alpha)
- HMOX1 (heme oxygenase 1)
- HPS1 (HPS1 biogenesis of lysosomal organelles complex 3 subunit 1)
- IFNA1 (interferon alpha 1)
- IFNA13 (interferon alpha 13)
- IFNGR1 (interferon gamma receptor 1)
- IL1A (interleukin 1 alpha)
- IL1B (interleukin 1 beta)
- IL4 (interleukin 4)
- CXCL8 (C-X-C motif chemokine ligand 8)
- IL16 (interleukin 16)
- IRF5 (interferon regulatory factor 5)
- KIR2DS1 (killer cell immunoglobulin like receptor, two Ig domains and short cytoplasmic tail 1)
- KIR2DS5 (killer cell immunoglobulin like receptor, two Ig domains and short cytoplasmic tail 5)
- KIR3DL2 (killer cell immunoglobulin like receptor, three Ig domains and long cytoplasmic tail 2)
- KIR3DS1 (killer cell immunoglobulin like receptor, three Ig domains and short cytoplasmic tail 1)
- MAS1 (MAS1 proto-oncogene, G protein-coupled receptor)
- MIP (major intrinsic protein of lens fiber)
- PFN1 (profilin 1)
- PRKAR1A (protein kinase cAMP-dependent type I regulatory subunit alpha)
- MAP2K7 (mitogen-activated protein kinase kinase 7)
- PROX1 (prospero homeobox 1)
- CCL2 (C-C motif chemokine ligand 2)
- CCL4 (C-C motif chemokine ligand 4)
- SRSF1 (serine and arginine rich splicing factor 1)
- SRSF6 (serine and arginine rich splicing factor 6)
- SPG7 (SPG7 matrix AAA peptidase subunit, paraplegin)
- TCF3 (transcription factor 3)
- TCN2 (transcobalamin 2)
- THBD (thrombomodulin)
- TNFRSF1A (TNF receptor superfamily member 1A)
- EEA1 (early endosome antigen 1)
- APOL1 (apolipoprotein L1)
- TNFSF12 (TNF superfamily member 12)
- NR1I3 (nuclear receptor subfamily 1 group I member 3)
- TRIM13 (tripartite motif containing 13)
- HAX1 (HCLS1 associated protein X-1)
- ATF5 (activating transcription factor 5)
- ACSBG1 (acyl-CoA synthetase bubblegum family member 1)
- B3GAT1 (beta-1,3-glucuronyltransferase 1)
- NAAA (N-acylethanolamine acid amidase)
- CCDC22 (CCC complex scaffolding subunit CCDC22)
- TLR9 (toll like receptor 9)
- QRSL1 (glutaminyl-tRNA amidotransferase subunit QRSL1)
- RAPH1 (Ras association (RalGDS/AF-6) and pleckstrin homology domains 1)
- ASRGL1 (asparaginase and isoaspartyl peptidase 1)
- MAGT1 (magnesium transporter 1)
- IL33 (interleukin 33)
- SIRPA (signal regulatory protein alpha)
- VPS13B (vacuolar protein sorting 13 homolog B)
- TMEM201 (transmembrane protein 201)
- PTF1A (pancreas associated transcription factor 1a)
- WG (Wegener granulomatosis)
- CXADRP1 (CXADR pseudogene 1)
